Organism: Homo sapiens
Source: singleCellBase
Tissue: Lung

Markers, PMID 33159078 (6):
- ACTA2 (actin alpha 2, smooth muscle)
- DCN (decorin)
- COL3A1 (collagen type III alpha 1 chain)
- PDGFRA (platelet derived growth factor receptor alpha)
- SFRP4 (secreted frizzled related protein 4)
- COL1A1 (collagen type I alpha 1 chain)

Markers, PMID 33159078 (6):
- SFRP4 (secreted frizzled related protein 4)
- DCN (decorin)
- DES (desmin)
- MYLK (myosin light chain kinase)
- MYL9 (myosin light chain 9)
- PDGFRA (platelet derived growth factor receptor alpha)

Markers, PMID 29988129 (4):
AQP4, FOLR1, PEBP4, CLDN18

Markers, PMID 31405848 (1):
XK

Markers, PMID 31405848 (1):
XK

Markers, PMID 33144684 (3):
- AGER (advanced glycosylation end-product specific receptor)
- CAV1 (caveolin 1)
- PDPN (podoplanin)

Markers, PMID 33144684 (4):
- SFTPA1 (surfactant protein A1)
- SFTPB (surfactant protein B)
- SFTPC (surfactant protein C)
- SFTPD (surfactant protein D)

Cell type: Alveolar cells, Lung
Subtypes: Fibrotically activated macs; Differentiated smooth muscle cells; AT1 cells; AT2 cells
Papers: mTORC1 activation in lung mesenchyme drives sex- and age-dependent pulmonary structure and function decline | Phenotype molding of stromal cells in the lung tumor microenvironment | Single-cell analysis reveals fibroblast heterogeneity and myofibroblasts in systemic sclerosis-associated interstitial lung disease | Single-cell RNA sequencing reveals heterogeneous tumor and immune cell populations in early-stage lung adenocarcinomas harboring EGFR mutations
